Transcription factor: Zfp974 (zinc finger protein 974)
Species: Mus musculus
Database: DoRothEA, low-confidence levels D and E
Confidence scale: A (highest, curated) to E (lowest, predicted from motifs or co-expression)

Confidence E, positive mode of regulation (171):
0610030E20Rik, 1700013H16Rik, 1700016H13Rik, 1700040F15Rik, 3830403N18Rik, Abcc10, Abcc5, Ago3, Anapc1, Apaf1, Arhgap12, Atf7, Atf7ip, Atm, Atxn3, Baz2b, Brca1, Brwd1, Casp8ap2, Cbfa2t2, Cdk13, Cep192, Cep250, Cep290, Cep295,
Cept1, Cfap44, Chd6, Dip2a, Dmtf1, Dmtf1l, Dnaaf9, Dusp18, Epcip, Epm2aip1, Ercc6, Eri2, Eya3, Fam111a, Fan1, Fbxl20, Fbxo3, Frrs1, Fut10, Gabpb2, Ganc, Git2, Gpatch2l, Gpbp1l1, H4f16,
Heatr5b, Hectd4, Helb, Hycc2, Hypk, Ints8, Intu, Kansl1, Kansl1l, Kif27, Kif3a, Klhl28, Kyat1, Lhx4, Lrch3, Lrig2, Map3k4, Mbtd1, Mcm9, Mettl25b, Mettl4, Mipol1, Mphosph9, Nhlrc2, Nsun6,
Obscn, Ofd1, Ophn1, Orc4, Pcmtd2, Phc3, Phka2, Pogz, Polg2, Polh, Prox2, Prr14l, Ptar1, Ptgr3, Ptpn4, Pus7l, Ralgapa1, Rbl1, Rbm12b1, Rbm12b2, Rbm33, Rbm41, Relch, Resf1, Rpap2,
Rsl1, S100pbp, Sanbr, Sirt5, Slc12a6, Slc23a3, Slc35d1, Slc60a2a, Slc60a2b, Slc60a2c, Slx, Slxl1, Sly, Snrnp48, Spg11, Spice1, Srgap3, Sycp3, Synj2bp, Synrg, Tab3, Tasor, Tbc1d8b, Tbck, Tcp11l2,
Tet2, Tmem212, Tmem260, Tmem94, Tnrc6b, Traf6, Trip11, Trmt13, Trp53bp1, Tut4, Ube3b, Ubn2, Vps8, Xlr, Xpnpep3, Zbtb25, Zbtb37, Zbtb8b, Zfp169, Zfp273, Zfp318, Zfp397, Zfp429, Zfp455, Zfp456,
Zfp457, Zfp462, Zfp493, Zfp518a, Zfp58, Zfp595, Zfp605, Zfp708, Zfp72, Zfp738, Zfp78, Zfp791, Zfp85, Zfp87, Zfp874a, Zfp874b, Zfp953, Zfy1, Zfy2, Zkscan1, Zmym1
